immunodeficiency 96
Rattus norvegicus, Alliance of Genome Resources disease annotations

A primary immunodeficiency disease that is characterized by onset of recurrent, usually viral, respiratory infections in infancy or early childhood and that has material basis in homozygous or compound heterozygous mutation in the LIG1 gene on chromosome 19q13.

Identifier: DOID:0061066
Synonyms: IMD96
Parent terms: is a autosomal recessive disease; is a primary immunodeficiency disease
Evidence codes: IEA electronic annotation

Associated genes (1):
- Lig1 (DNA ligase 1): implicated via orthology, IEA based on LIG1 (Hsa)
